MP:0006094 increased fat cell size
Mus musculus, Enrichr library MGI Mammalian Phenotype 2017

Set type: genes associated with a phenotype

Genes (28):
Alms1 Ank2 Aqp7 Brd2 Cideb Clock Csf2 Ctf1 Cxcl14 Cyp19a1 Dlk1 Fen1 Hrh1 Kdm3a Ksr1 Mmp19 Ncoa3 Pik3c2g Pik3ca Plscr1 Pomc Pparg Prox1 Ptpn11 Serpina12
Slc2a4 Sorbs1 Wdtc1
